Organism: Escherichia coli K-12 MG1655
Source: iModulonDB, dataset precise815
Method: independent component analysis of an RNA expression compendium
Expression variance explained: 0.25%

Member genes:
- tdk (b1238): thymidine/deoxyuridine kinase [Nucleotide transport and metabolism]
- insZ (b4573): putative transposase InsZ [Replication, recombination and repair]
- adhE (b1241): aldehyde-alcohol dehydrogenase [Energy production and conversion]
- ychE (b1242): putative inner membrane protein [Intracellular trafficking, secretion, and vesicular transport]
- oppA (b1243): oligopeptide ABC transporter periplasmic binding protein [Amino acid transport and metabolism]
- oppB (b1244): murein tripeptide ABC transporter/oligopeptide ABC transporter inner membrane subunit OppB [Amino acid transport and metabolism]
- oppC (b1245): murein tripeptide ABC transporter/oligopeptide ABC transporter inner membrane subunit OppC [Amino acid transport and metabolism]
- oppD (b1246): murein tripeptide ABC transporter/oligopeptide ABC transporter ATP binding subunit OppD [Inorganic ion transport and metabolism]
- oppF (b1247): murein tripeptide ABC transporter/oligopeptide ABC transporter ATP binding subunit OppF [Inorganic ion transport and metabolism]

iModulon: Spermidine iModulon
Regulator: Spermidine
Category: Amino Acid Metabolism
Overlap with the known regulon: precision 56%, recall 100%
